GO term: cell tip
Species: Mus musculus
Database: Gene Ontology annotations
Description: The region at the end of the longest axis of a cylindrical or elongated cell.
Identifier: GO:0051286
Synonyms: cell end
Parent terms: is a cell pole
Child terms with annotated genes: growing cell tip (3)
Aspect: cellular component
Evidence codes: IDA direct assay; IEA electronic annotation; ISO sequence orthology

Genes annotated directly (11):
- Des (desmin): located in, IDA PMID:35959657; IEA
- Gnb5 (guanine nucleotide binding protein (G protein), beta 5): is active in, IDA PMID:25997951
- Gpr179 (G protein-coupled receptor 179): is active in, IDA PMID:25997951
- Grm6 (glutamate receptor, metabotropic 6): is active in, IDA PMID:25997951
- Lrit3 (leucine-rich repeat, immunoglobulin-like and transmembrane domains 3): is active in, IDA PMID:25997951
- Pkp2 (plakophilin 2): located in, IEA
- Rdx (radixin): located in, ISO; IEA
- Rgs11 (regulator of G-protein signaling 11): is active in, IDA PMID:25997951
- Rgs7 (regulator of G protein signaling 7): is active in, IDA PMID:25997951
- Slc32a1 (solute carrier family 32 (GABA vesicular transporter), member 1): located in, IDA (part of retina horizontal cell; part of retina outer plexiform layer) PMID:12115694
- Trpm1 (transient receptor potential cation channel, subfamily M, member 1): is active in, IDA PMID:25997951

Genes annotated directly: located in, ISO (5):
- Ezr (ezrin)
- Msn (moesin)
- Pex5l (peroxisomal biogenesis factor 5-like)
- Rab8b (RAB8B, member RAS oncogene family)
- Trf (transferrin)

Further genes annotated to more specific terms (1):
Pi4k2a
